# TLK1 (tousled like kinase 1)

Organism: Homo sapiens
Source: KEA3, PIPs library
Content: binding partners predicted by PIPs

Interacting proteins (11):
- CRKL (CRK like proto-oncogene, adaptor protein)
- PSEN1 (presenilin 1)
- ARPC1B (actin related protein 2/3 complex subunit 1B)
- NCK1 (NCK adaptor protein 1)
- FYN (FYN proto-oncogene, Src family tyrosine kinase)
- HCLS1 (hematopoietic cell-specific Lyn substrate 1)
- H3-3A (H3.3 histone A)
- WIPF1 (WAS/WASL interacting protein family member 1)
- RBL1 (RB transcriptional corepressor like 1)
- FGR (FGR proto-oncogene, Src family tyrosine kinase)
- HCK (HCK proto-oncogene, Src family tyrosine kinase)
